GO term: negative regulation of protein processing
Species: Canis lupus familiaris
Database: Gene Ontology annotations
Description: Any process that decreases the rate, frequency or extent of protein maturation by peptide bond cleavage.
Identifier: GO:0010955
Synonyms: negative regulation of protein maturation by peptide bond cleavage
Parent terms: is a negative regulation of proteolysis; is a regulation of protein processing; is a negative regulation of protein maturation
Regulates: negatively regulates protein processing
Child terms with annotated genes: negative regulation of plasminogen activation (4)
Aspect: biological process
Evidence codes: IEA electronic annotation

Genes annotated directly: involved in, IEA (4):
ACP4, GAS1, TMEM98, LRRK2

Further genes annotated to more specific terms (4):
- SERPINE1 (serpin family E member 1)
- SERPINF2 (serpin family F member 2)
- LOC119878767 (glia-derived nexin)
- THBS1 (thrombospondin 1)
